Gene class: Elevated expression in Stomach Adenocarcinoma (TCGA) (cancer)
Species: Homo sapiens
Database: Human Protein Atlas

Genes (214):
- CBLIF: (cancer enriched, 17.9 pTPM)
- NOTUM: (cancer enhanced, 113.6 pTPM)
- POLR2A: (cancer enhanced, 2.0 pTPM)
- PCSK5 (proprotein convertase subtilisin/kexin type 5): (cancer enhanced, 31.1 pTPM)
- ONECUT2: (group enriched, 7.3 pTPM)
- KCTD2: (group enriched, 6.4 pTPM)
- TRAJ33: (group enriched, 1.2 pTPM)
- DAZ4: (cancer enhanced, 4.2 pTPM)
- CT83: (cancer enhanced, 13.7 pTPM)
- PPP1R12B: (cancer enhanced, 52.2 pTPM)
- CHST5: (group enriched, 13.6 pTPM)
- ENSG00000285749: (cancer enhanced, 1.3 pTPM)
- DAZ2: (cancer enriched, 6.2 pTPM)
- MUC6: (cancer enhanced, 8.6 pTPM)
- IGLL1: (cancer enhanced, 3.0 pTPM)
- SSX4: (cancer enhanced, 4.2 pTPM)
- SIM2 (SIM bHLH transcription factor 2): (group enriched, 13.1 pTPM)
- NOS2: (group enriched, 10.9 pTPM)
- C6orf58: (group enriched, 27.2 pTPM)
- SERPINA9: (group enriched, 4.8 pTPM)
- CLDN18: (group enriched, 285.4 pTPM)
- LIPF: (cancer enriched, 595.0 pTPM)
- ONECUT3: (group enriched, 5.6 pTPM)
- HGH1: (cancer enhanced, 16.9 pTPM)
- PRSS3: (group enriched, 120.8 pTPM)
- GAL3ST2 (galactose-3-O-sulfotransferase 2): (group enriched, 3.2 pTPM)
- NTSR1: (cancer enhanced, 2.4 pTPM)
- ASCL2: (group enriched, 38.8 pTPM)
- LYZ: (cancer enhanced, 2211.6 pTPM)
- ATP4A: (cancer enriched, 5.4 pTPM)
- ZFPM1 (zinc finger protein, FOG family member 1): (cancer enhanced, 23.5 pTPM)
- CYP2W1: (cancer enhanced, 26.0 pTPM)
- SMIM44: (group enriched, 2.8 pTPM)
- MLN: (group enriched, 1.8 pTPM)
- SULT1B1: (group enriched, 12.5 pTPM)
- TRAJ31: (group enriched, 3.7 pTPM)
- GAST: (group enriched, 40.3 pTPM)
- VSIG1: (group enriched, 51.6 pTPM)
- GKN1: (cancer enriched, 524.2 pTPM)
- C17orf78 (chromosome 17 open reading frame 78): (cancer enhanced, 1.4 pTPM)
- CMPK2 (cytidine/uridine monophosphate kinase 2): (cancer enhanced, 8.3 pTPM)
- FEZF2: (group enriched, 3.3 pTPM)
- LGALS4: (group enriched, 317.8 pTPM)
- MUC13: (group enriched, 260.2 pTPM)
- REG1A: (group enriched, 1894.5 pTPM)
- PDX1: (group enriched, 10.1 pTPM)
- CTSE (cathepsin E): (group enriched, 336.7 pTPM)
- BARX1 (BARX homeobox 1): (cancer enhanced, 35.1 pTPM)
- IGLJ7: (cancer enhanced, 13.0 pTPM)
- CCL15 (C-C motif chemokine ligand 15): (group enriched, 21.9 pTPM)
- C2CD4B: (cancer enhanced, 14.6 pTPM)
- PSAPL1: (cancer enhanced, 2.5 pTPM)
- HSPB7: (cancer enhanced, 33.9 pTPM)
- GATA5: (cancer enhanced, 8.0 pTPM)
- ATP23: (cancer enriched, 1.4 pTPM)
- IL17C: (cancer enhanced, 2.1 pTPM)
- PHGR1: (group enriched, 383.9 pTPM)
- BPIFB1: (cancer enhanced, 201.6 pTPM)
- NMUR2: (group enriched, 3.8 pTPM)
- DOC2B (double C2 domain beta): (cancer enhanced, 5.7 pTPM)
- LGALS2: (group enriched, 81.0 pTPM)
- MUCL3 (mucin like 3): (cancer enhanced, 32.7 pTPM)
- LCN2: (cancer enhanced, 2769.6 pTPM)
- NPSR1 (neuropeptide S receptor 1): (group enriched, 7.4 pTPM)
- NUDT4B: (cancer enhanced, 22.3 pTPM)
- FEV (FEV transcription factor, ETS family member): (group enriched, 5.0 pTPM)
- MYH11: (group enriched, 369.4 pTPM)
- CCL11 (C-C motif chemokine ligand 11): (cancer enhanced, 20.7 pTPM)
- ATP4B: (cancer enriched, 4.7 pTPM)
- MYRF: (cancer enhanced, 35.6 pTPM)
- GAGE12E: (cancer enhanced, 2.5 pTPM)
- ENSG00000257411: (group enriched, 17.1 pTPM)
- BCL2L14: (group enriched, 7.3 pTPM)
- CXCL3: (group enriched, 43.8 pTPM)
- ELANE: (group enriched, 7.9 pTPM)
- TRAJ42: (group enriched, 1.2 pTPM)
- CDH17: (group enriched, 83.5 pTPM)
- NKX6-3: (group enriched, 5.6 pTPM)
- MYB: (group enriched, 13.1 pTPM)
- SMPX: (group enriched, 3.6 pTPM)
- SLC28A2: (cancer enhanced, 6.4 pTPM)
- UGT2A3: (cancer enhanced, 1.0 pTPM)
- DES: (cancer enhanced, 661.4 pTPM)
- GUCY2C: (group enriched, 13.3 pTPM)
- SMYD1: (cancer enhanced, 2.7 pTPM)
- B3GALT4: (group enriched, 5.1 pTPM)
- NPC1L1: (group enriched, 7.1 pTPM)
- PGA3: (cancer enriched, 602.7 pTPM)
- SMURF1: (group enriched, 9.6 pTPM)
- TACR2: (cancer enhanced, 11.3 pTPM)
- HNF4G: (cancer enhanced, 17.9 pTPM)
- SYNPO2: (cancer enhanced, 68.7 pTPM)
- CXCL5: (cancer enhanced, 109.5 pTPM)
- NEUROD1: (group enriched, 2.2 pTPM)
- TRAJ35: (cancer enhanced, 1.2 pTPM)
- FLNC: (cancer enhanced, 45.9 pTPM)
- SPINK4: (group enriched, 352.9 pTPM)
- IGKV2D-28: (cancer enhanced, 310.5 pTPM)
- PRTN3 (proteinase 3): (cancer enhanced, 2.0 pTPM)
- RFLNA: (group enriched, 34.7 pTPM)
- REG4: (group enriched, 674.4 pTPM)
- TRAJ36: (cancer enhanced, 1.1 pTPM)
- TMEM238: (group enriched, 109.6 pTPM)
- RSC1A1: (cancer enhanced, 3.8 pTPM)
- CREB3L1: (cancer enhanced, 176.0 pTPM)
- TEX35: (cancer enhanced, 1.4 pTPM)
- ACTG2 (actin gamma 2, smooth muscle): (group enriched, 1103.9 pTPM)
- MYO1A: (group enriched, 15.6 pTPM)
- SLC26A9 (solute carrier family 26 member 9): (group enriched, 5.9 pTPM)
- FGF23: (group enriched, 53.2 pTPM)
- ZNF460 (zinc finger protein 460): (cancer enhanced, 6.5 pTPM)
- PAX5: (cancer enhanced, 3.5 pTPM)
- LOC128071547: (cancer enhanced, 15.6 pTPM)
- ZBTB12: (group enriched, 1.4 pTPM)
- PGC: (group enriched, 2215.6 pTPM)
- MYO7B: (group enriched, 27.4 pTPM)
- MUC2: (group enriched, 65.4 pTPM)
- CRNN: (group enriched, 27.7 pTPM)
- UCN3: (group enriched, 5.9 pTPM)
- PLA2G10: (group enriched, 33.3 pTPM)
- TMPRSS11B: (group enriched, 2.2 pTPM)
- LPP: (cancer enhanced, 77.6 pTPM)
- ENSG00000285130: (cancer enhanced, 1.0 pTPM)
- HSPB6: (cancer enhanced, 248.7 pTPM)
- VIP: (group enriched, 4.2 pTPM)
- SLC35D3: (group enriched, 1.4 pTPM)
- CPS1: (group enriched, 34.0 pTPM)
- CCL25: (cancer enhanced, 50.8 pTPM)
- KRTAP3-1: (group enriched, 5.0 pTPM)
- PIK3C2G: (cancer enhanced, 5.0 pTPM)
- CCL26: (group enriched, 9.8 pTPM)
- BNIP5: (group enriched, 11.9 pTPM)
- TSPAN8: (group enriched, 633.7 pTPM)
- PGA5: (cancer enriched, 298.4 pTPM)
- CHRM2: (cancer enhanced, 1.9 pTPM)
- ANXA10: (group enriched, 70.9 pTPM)
- VIL1: (group enriched, 96.1 pTPM)
- ASB4: (cancer enhanced, 3.1 pTPM)
- RGS13: (cancer enhanced, 1.9 pTPM)
- TM4SF20: (group enriched, 18.3 pTPM)
- PF4: (group enriched, 3.0 pTPM)
- KBTBD11 (kelch repeat and BTB domain containing 11): (cancer enhanced, 1.5 pTPM)
- BTNL8: (group enriched, 11.7 pTPM)
- PEDS1-UBE2V1 (PEDS1-UBE2V1 readthrough): (cancer enhanced, 21.2 pTPM)
- ENSG00000285283: (group enriched, 12.3 pTPM)
- LOC128071545: (cancer enhanced, 1.0 pTPM)
- ANKRD40CL: (group enriched, 10.1 pTPM)
- IGHJ1: (cancer enhanced, 95.7 pTPM)
- IL17REL (interleukin 17 receptor E like): (cancer enhanced, 1.3 pTPM)
- GPR25: (cancer enhanced, 1.8 pTPM)
- DMBT1: (group enriched, 321.6 pTPM)
- GKN2: (group enriched, 140.2 pTPM)
- FGF3: (cancer enhanced, 2.3 pTPM)
- HOXC12: (cancer enhanced, 3.0 pTPM)
- IGHV3OR16-12: (cancer enhanced, 8.6 pTPM)
- RBP2: (group enriched, 16.9 pTPM)
- APOBEC1: (group enriched, 1.3 pTPM)
- GPR35: (group enriched, 37.1 pTPM)
- TNFRSF11A: (cancer enhanced, 15.8 pTPM)
- ENSG00000268643: (cancer enhanced, 4.3 pTPM)
- GATA6: (cancer enhanced, 45.3 pTPM)
- OR2M3: (cancer enhanced, 3.3 pTPM)
- STYXL2: (group enriched, 5.3 pTPM)
- MUC3A: (cancer enhanced, 42.8 pTPM)
- GREM1: (cancer enhanced, 30.9 pTPM)
- KRT20: (group enriched, 46.5 pTPM)
- TFF2: (group enriched, 520.3 pTPM)
- MPO: (cancer enhanced, 2.0 pTPM)
- TMEM253: (cancer enhanced, 7.1 pTPM)
- MIB2: (cancer enhanced, 25.1 pTPM)
- GAGE12B: (group enriched, 4.6 pTPM)
- TRAJ2: (cancer enhanced, 1.3 pTPM)
- TFF1: (cancer enhanced, 1448.6 pTPM)
- FABP2: (group enriched, 4.2 pTPM)
- VWA5B2: (cancer enhanced, 2.1 pTPM)
- TRAJ12: (cancer enhanced, 1.9 pTPM)
- CASP5: (group enriched, 2.2 pTPM)
- SLC6A19: (group enriched, 7.4 pTPM)
- MUC5AC: (group enriched, 70.0 pTPM)
- ADGRG7: (cancer enhanced, 6.0 pTPM)
- MGAM2: (group enriched, 6.1 pTPM)
- MLLT6: (cancer enhanced, 7.1 pTPM)
- SI: (cancer enhanced, 9.3 pTPM)
- TMPRSS15: (group enriched, 2.7 pTPM)
- ITLN1: (group enriched, 56.5 pTPM)
- MYOCD: (cancer enhanced, 4.2 pTPM)
- HAND2: (cancer enhanced, 8.4 pTPM)
- EPS8L3: (group enriched, 51.6 pTPM)
- NR1I2: (group enriched, 5.4 pTPM)
- SMIM41 (small integral membrane protein 41): (cancer enhanced, 1.7 pTPM)
- OR8K5: (cancer enriched, 1.0 pTPM)
- GATA4 (GATA binding protein 4): (cancer enhanced, 22.3 pTPM)
- LY75-CD302: (cancer enhanced, 1.2 pTPM)
- PKDCC: (cancer enhanced, 35.2 pTPM)
- NEUROG3: (cancer enhanced, 1.9 pTPM)
- IGKV1D-33: (cancer enhanced, 10.3 pTPM)
- ENSG00000288681: (group enriched, 81.0 pTPM)
- CNN1: (cancer enhanced, 341.2 pTPM)
- LOC128125814 (uncharacterized LOC128125814): (cancer enhanced, 11.2 pTPM)
- C2orf72: (group enriched, 7.4 pTPM)
- LGR5: (group enriched, 9.2 pTPM)
- SLC18A1: (cancer enhanced, 1.3 pTPM)
- IFNAR2-IL10RB: (cancer enhanced, 1.3 pTPM)
- KCNE2: (cancer enhanced, 5.2 pTPM)
- OLFM4: (group enriched, 974.5 pTPM)
- A4GNT: (group enriched, 4.9 pTPM)
- TRAJ19: (cancer enriched, 1.8 pTPM)
- MUC17: (cancer enriched, 43.4 pTPM)
- SLC7A9: (group enriched, 3.7 pTPM)
- FER1L6: (cancer enhanced, 7.7 pTPM)
- ENSG00000257767: (cancer enhanced, 42.7 pTPM)
- PGA4: (cancer enriched, 1651.9 pTPM)
- KIF26A: (group enriched, 5.7 pTPM)
- TRAJ9: (cancer enhanced, 1.3 pTPM)
